# T cell, Colorectum, Colorectal cancer

Organism: Homo sapiens
Source: CellMarker 2.0
Tissue: Colorectum
Condition: Colorectal cancer

Marker genes (2):
- CD3E (CD3 epsilon subunit of T-cell receptor complex): experiment (PMID 33898197)
- TRBC2 (T cell receptor beta constant 2): experiment (PMID 33898197)

Cell Ontology: CL:0000084
Papers: Colorectal Cancer Stem Cell States Uncovered by Simultaneous Single-Cell Analysis of Transcriptome and Telomeres. Advanced science (Weinheim, Baden-Wurttemberg, Germany) 2021 (PMID 33898197)
